Organism: Homo sapiens
Source: DisGeNET, all sources
Class: Finding

Score 0.1 to 0.3 (8):
TPP1, CLN3, CLN5, CTSD, CLN8, PPT1, CLN6, DNAJC5

Disease: Increased neuronal autofluorescent lipopigment
UMLS: C4025728
